Frasier syndrome
Homo sapiens, Alliance of Genome Resources disease annotations

A syndrome that is characterized by gonadal dysgenesis, streak gonads, progressive focal segmental glomerulonephropathy and the development of urogenital cancers that is the result of mutation in the WT1 gene.

Identifier: DOID:0050438
Parent terms: is a autosomal dominant disease; is a syndrome; is a end stage renal disease; is a 46, XY Disorders of Sex Development
Evidence codes: IAGP association of genotype and phenotype

Associated genes (1):
- WT1 (WT1 transcription factor): implicated, IAGP
